Organism: Aspergillus nidulans FGSC A4
Source: Gene Ontology annotations
Aspect: biological process
Evidence codes: IBA biological aspect of ancestor

Genes annotated directly (1):
- ANIA_08713 (ssDNA endodeoxyribonuclease RAD1): involved in, IBA

GO term: double-strand break repair via single-strand annealing, removal of nonhomologous ends
During DSBR via single-strand annealing, the removal of nonhomologous sequences at the broken 3' single-strand DNA end before DNA repair synthesis can occur.
Identifier: GO:0000736
Parent terms: is a removal of nonhomologous ends; part of double-strand break repair via single-strand annealing
